Organism: Bos taurus
Source: Gene Ontology annotations
Aspect: biological process
Evidence codes: IEA electronic annotation; ISS sequence or structural similarity

Genes annotated directly (2):
- MSX1 (msh homeobox 1): involved in, ISS
- TRIM21 (tripartite motif containing 21): involved in, ISS

Genes annotated directly: involved in, IEA (11):
- STOX1 (storkhead box 1)
- TGM1 (transglutaminase 1)
- LRP6 (LDL receptor related protein 6)
- CHEK1 (checkpoint kinase 1)
- TRIM32 (tripartite motif containing 32)
- GATA4 (GATA binding protein 4)
- SLC6A4 (solute carrier family 6 member 4)
- IL10 (interleukin 10)
- CITED2 (Cbp/p300 interacting transactivator with Glu/Asp rich carboxy-terminal domain 2)
- PROX1 (prospero homeobox 1)
- ANKRD17 (ankyrin repeat domain 17)

Further genes annotated to more specific terms (152):
A0A3Q1M862, A0AAA9SSU7, ADAM17, AIF1, ANAPC11, ANAPC5, ANAPC7, ARF6, ATAD5, ATRX, AURKA, AURKB, BIRC5, BTC, BUB1, CCDC15, CCND1, CCND2, CCND3, CCNE2, CD28, CDC14B, CDC20, CDC23, CDC25A,
CDC25B, CDC25C, CDC42, CDC73, CDK4, CENPV, CEP120, CEP295, CNPY4, CPSF3, CSPP1, CUL3, CXCR5, DBF4, DBF4B, DMRT1, DRD2, DRD3, DTL, DYNC1H1, DYNC1LI1, E2F7, E2F8, ECT2, EDN1,
EIF4G1, EREG, F1MNS7, FBXO5, FEN1, FGF10, G3X834, GEN1, GIPC1, HES1, HSF1, IGF1, IGF2, IL1B, KAT2B, KAT5, KIF14, KIF20B, KLHL18, KMT2E, LGMN, LOC100126230, LRP5, LSM10, LSM11,
MACROH2A1, MAD1L1, MAP10, MAP3K20, MAPK15, MBLAC1, MDM2, MDM4, MEIOC, MEIS2, MTBP, NCAPG, NCAPG2, NDC80, NKX3-1, NPM1, NPM2, NSFL1C, NSMCE2, NUDT16, NUP62, OOEP, PAF1, PAGR1, PDGFRB,
PKP3, PKP4, PLK1, PLK4, POC1B, PPP1R35, PRDM9, PRKCA, PRKCE, PRMT6, PTGS2, RAD18, RAD21, RAD51AP1, RAD51B, RAD51C, RB1, RBM46, RCC1, RGCC, RHOA, ROCK2, RPS6KB1, RPTOR, RRM1,
RRM2, SACK1D, SASS6, SIRT2, SKA1, SKA3, SLF1, SLF2, SMC2, SMC4, SMOC2, SPAG5, SPAST, SSTR5, STAT5A, STAT5B, STIL, SVIL, TAL1, TAS1R2, TBX2, TPR, UBXN2B, USP2, VPS4B,
WNK1, XRCC3

GO term: positive regulation of cell cycle
Any process that activates or increases the rate or extent of progression through the cell cycle.
Identifier: GO:0045787
Synonyms: positive regulation of cell cycle progression; positive regulation of progression through cell cycle; up regulation of progression through cell cycle; up-regulation of progression through cell cycle; upregulation of progression through cell cycle
Parent terms: is a positive regulation of cellular process; is a regulation of cell cycle
Regulates: positively regulates cell cycle
Child terms with annotated genes: positive regulation of mitotic cell cycle (61); positive regulation of meiotic cell cycle (14); positive regulation of cell cycle process (136)
